decreased KLRG1+ CD8-positive alpha-beta T cell number
Mus musculus, Mouse Genome Informatics, Mammalian Phenotype annotations of single-gene genotypes

decrease in the number of CD8+ alpha beta T cells that express KLRG1, a marker of effector and memory T cells

Identifier: MP:0013155
Synonyms: decreased KLRG1+ CD8+ alpha-beta T cell number; reduced KLRG1+ CD8 alpha beta T cell number
Parent terms: is a decreased CD8-positive, alpha-beta T cell number; is a abnormal KLRG1+ CD8-positive alpha-beta T cell number

Genes whose perturbation gives this phenotype (1):
- Gmds (GDP-mannose 4, 6-dehydratase): Gmds<tm1a(KOMP)Wtsi>/Gmds<tm1a(KOMP)Wtsi>
